GO term: mono-olein transacylation activity
Species: Homo sapiens
Database: Gene Ontology annotations
Description: Catalysis of the reaction: mono-olein + mono-olein = diolein + glycerol. Mono-olein, also known as mono-oleoylglycerol, is the monoglyceride formed from oleic acid, 9-octodecenoic acid; diolein is also known as dioleoylglycerol.
Identifier: GO:0051264
Synonyms: acyl-CoA-independent mono-olein transacylation; MOG transacylation; mono-oleoylglycerol O-acyltransferase activity; mono-oleoylglycerol transacylase activity; monoolein transacylation; monooleoylglycerol O-acyltransferase activity
Parent terms: is a acylglycerol O-acyltransferase activity
Aspect: molecular function
Evidence codes: IDA direct assay

Genes annotated directly (3):
- PNPLA3 (patatin like domain 3, 1-acylglycerol-3-phosphate O-acyltransferase): enables, IDA PMID:15364929
- PNPLA2 (patatin like domain 2, triacylglycerol lipase): enables, IDA PMID:15364929
- PNPLA4 (patatin like domain 4, phospholipase and triacylglycerol lipase): enables, IDA PMID:15364929
